Organism: Homo sapiens
Source: Harmonizome dataset GeneSigDB Published Gene Signatures
Set type: PubMedID
Association: gene-PubMedID associations by PubMedID of publication reporting gene signature
Measurement: association by data aggregation

Genes (88):
KCNB1, AKR1C2, MT1F, UGT1A1, ZNF232, TALDO1, SPON2, EXOSC10, NQO1, FMC1, SUSD4, USP42, N4BP1, EPB41L2, RHOU, ADH7, SRPX2, KIAA0513, SEC14L3, CHPT1, TFEB, TMEM97, ME1, SKI, AKR1C3,
GPX2, HIPK2, WNK4, CABYR, CCHCR1, SYNE3, PIR, PIM3, AKR1C1, MUCL1, PRXL2B, PPP1R8, C15orf61, AJAP1, RPL35A, KHSRP, SLC2A1, ATP6V0A4, KDM5C, LAMB3, HTATIP2, RNFT2, CYP1B1, LUC7L2, CLIP4,
RDH11, FOXA2, FZD8, PANK1, TKT, PLEKHS1, ABHD2, NT5E, H3-3B, CX3CL1, IL4R, DEF8, SAA4, ALDH3A1, CSGALNACT1, UCHL1, NICN1, C9orf152, FDPS, ARAP3, GADD45B, CBR3, PGCKA1, TCF7L1, PRDX1,
PCSK6, FBRSL1, NISCH, C1orf53, ZNF512B, TLE2, RASSF10, KLHDC7A, PHEX, AKR1B10, NXN, MAOB, CDKN1C

Set: 17115125-SuppTable4
Study: PMID:17115125
Link: http://genesigdb.org/genesigdb/signaturedetail.jsp?signatureId=17115125-SuppTable4
